Organism: Homo sapiens
Source: GenCC gene-disease validity submissions

Genes (1):
- TTN (titin): definitive (autosomal dominant, Ambry Genetics); definitive (autosomal dominant, ClinGen) PMID:11788824 PMID:11788825; strong (autosomal dominant, Labcorp Genetics (formerly Invitae)) PMID:10462489 PMID:16733766; definitive (autosomal dominant, G2P) PMID:9817758 PMID:9826585

Disease: dilated cardiomyopathy 1G
Identifier: MONDO:0011400
